# extrinsic component of postsynaptic membrane

Organism: Homo sapiens
Source: Harmonizome dataset SynGO Synaptic Gene Annotations
Set type: biological term
Association: gene-biological terms associations from curated gene annotations
Measurement: association by literature curation

Genes (12):
C1QA, C1QB, C1QC, CRKL, CTNNA2, FARP1, FBXO2, MAGI2, NBEA, PPP1R9B, TENM2, VWC2
